PMC6373176-204 2018 2354 MOESM5 ESM.xlsx-DE Up siNRF2 Down siKEAP1-Gene Name
Homo sapiens, Enrichr library Rummagene signatures

Study: PMC6373176
Set type: gene sets mined from supplementary tables of open-access papers
Resource: https://rummagene.com/

Labelled up (15):
- CYP3A5 (cytochrome P450 family 3 subfamily A member 5)
- RCAN1 (regulator of calcineurin 1)
- CXCL3 (C-X-C motif chemokine ligand 3)
- CMTM3 (CKLF like MARVEL transmembrane domain containing 3)
- CXCL2 (C-X-C motif chemokine ligand 2)
- MEIS2 (Meis homeobox 2)
- TMOD1 (tropomodulin 1)
- ST3GAL5 (ST3 beta-galactoside alpha-2,3-sialyltransferase 5)
- USP54 (ubiquitin specific peptidase 54)
- CXCL1 (C-X-C motif chemokine ligand 1)
- MGLL (monoglyceride lipase)
- RND1 (Rho family GTPase 1)
- TNFAIP3 (TNF alpha induced protein 3)
- LARP6 (La ribonucleoprotein 6, translational regulator)
- LRRC31 (leucine rich repeat containing 31)
